Organism: Homo sapiens
Source: Enrichr library Rare Diseases AutoRIF Gene Lists
Set type: genes associated with a disease
Resource: https://amp.pharm.mssm.edu/geneshot/

Genes (141):
A2M, ACE, ACTA2, ACVRL1, AFP, AGA, AIP, ALK, ANG, APC, ATF1, ATIC, BAD, BCL2, BCOR, BCR, C2, C3, C7, CARS1, CAST, CCL2, CCL3, CCS, CD14,
CD163, CD19, CD1A, CD2, CD34, CD38, CD4, CD5, CD68, CD7, CD79A, CD79B, CD80, CD83, CD86, CD99, CDK4, CDKN2A, CEACAM5, CFP, CHAD, CHIA, CLTC, COIL, CRP,
CTNNB1, CXCL10, DAO, DCTN1, EED, EGFR, EML4, ETV6, F3, FAP, FES, FN1, GAL, GAN, HIF1A, HP, HRAS, ICAM1, IDE, IGF1R, IGFBP5, IL10, IL13, IL13RA1, IL1RN,
IL6, ITCH, KIT, KRAS, KY, LGALS3, MAK, MAL, MARCO, MARS1, MDM2, MIB1, MITF, MKI67, MMP13, MOK, MPO, MSN, MTOR, MYC, MYF5, MYOD1, MYOG, NF1, NODAL,
NTRK1, NTRK3, OSCAR, PALM, PAX7, PCNA, PDGFB, PDGFRA, PDGFRB, PDPN, PIP, PNP, POLE, POLK, POR, PPCS, PTGS2, PTS, RAN, RANBP2, REN, RET, ROS1, RPL22, SPN,
SPP1, SRI, STAR, STAT3, STRADA, STS, TFG, TGFB1, THBS1, TIMP3, TLR4, TNF, TPM3, TPM4, TRPM2, VIM

Set: Inflammatory myofibroblastic tumor
